GO term: structural constituent of cytoskeleton
Species: Candidozyma auris
Database: Gene Ontology annotations
Description: The action of a molecule that contributes to the structural integrity of a cytoskeletal structure.
Identifier: GO:0005200
Parent terms: is a structural molecule activity
Aspect: molecular function
Evidence codes: IEA electronic annotation

Genes annotated directly (3):
- CJI97_004953: enables, IEA
- B9J08_004499: enables, IEA
- CJI97_003320: enables, IEA
